Organism: Xenopus laevis
Source: Alliance of Genome Resources disease annotations
Evidence codes: IEA electronic annotation

Associated genes (2):
- prnp.L (prion protein L homeolog): implicated via orthology, IEA based on PRNP (Hsa)
- prnp.S (prion protein S homeolog): implicated via orthology, IEA based on PRNP (Hsa)

Disease: Huntington's disease-like 1
A prion disease that is characterized by a phenocopy of Huntington disease (unwanted choreatic movements, behavioral and psychiatric disturbances and dementia) that has material basis in autosomal dominant inheritance of 8 extra octapeptide repeats in the prion protein (PRNP) gene on chromosome 20p13.
Identifier: DOID:0090103
Synonyms: early-onset prion disease with prominent psychiatric features; HDL1; HLN1; Huntington disease-like 1; Huntington-Like Neurodegenerative Disorder 1; Huntington-Like Neurodegenerative Disorder, Autosomal Dominant
Parent terms: is a Huntington's disease; is a prion disease
